Organism: Homo sapiens
Source: Enrichr library Rummagene signatures
Set type: gene sets mined from supplementary tables of open-access papers
Resource: https://rummagene.com/

Labelled down (490):
AANAT, ABCA12, ACAA2, ACO2, ADCY9, ADGRL1, ADRA1B, AEBP1, AFDN, AIDA, ALAS1, ALDH8A1, ALDOA, AMZ2, ANTKMT, ANXA2, ANXA2P2, AP1M2, APOE, ARHGAP28, ARHGAP44, ARL3, ARMC9, ARNT2, ARPP19,
ASS1, ATF6, ATF6B, ATP6V1D, AUTS2, B4GALT1, BAIAP3, BEAN1, BMPR2, BNC2, BRWD1, BTBD3, BTG3, BUB1B, C2CD5, C4BPA, C5, CA11, CACNA2D1, CACNB3, CALCR, CAMSAP2, CAND1, CAPZB, CARF,
CAT, CBS, CBX4, CBX8, CCDC86, CCNK, CCS, CCT5, CD2AP, CD33, CD44, CDC45, CDIP1, CDK16, CDK2, CDS1, CEBPB, CELSR1, CEP162, CEP70, CERS6, CFAP44, CHST1, CLDN3, CLIC4,
CLIP3, CLN3, CMKLR2, CNOT6, COL3A1, COL4A1, COL5A1, COL5A2, COL6A1, COPB2, CPSF1, CPT1A, CPTP, CRABP2, CRYBA2, CTNND1, CTNS, CUL7, CYB561D2, DBI, DCHS1, DESI1, DFFA, DHX58, DIPK1A,
DLD, DNAAF1, DNAJA3, DNMT3A, DOP1A, DPYSL3, DSCC1, DUSP11, DYNC2H1, ECH1, EFNA3, EFNB3, EGF, EGFL6, EIF4G1, ELF4, ELOB, EMC2, ENTREP2, EPHA7, EPPK1, EPS15L1, EPYC, EXOSC4, EXT1,
FARP1, FBXL6, FGB, FGF18, FGFR2, FGG, FIG4, FKBP1A, FKBP1C, FKBP4, FOCAD, FOXA1, FTH1, FUT1, FZD1, GAL, GAPDHS, GBF1, GCNT2, GDF11, GDF15, GFER, GHITM, GJA1, GJA3,
GLT8D2, GNAL, GNAS, GPAA1, GPR37, GTF2A1, GUSB, H1-3, H1-4, H1-5, H2AP, H2BC13, H2BC5, HAGH, HARS2, HCFC1R1, HDGF, HEATR1, HECTD3, HLA-DMB, HLA-DQB1, HLA-DQB2, HMG20B, HOXB2, HROB,
HSP90AB1, HSP90AB3P, HSPA12A, HSPA8, HTATSF1, ICAM5, ICE1, IDH3B, IFI30, IFNAR1, IFT122, IFT140, IGF2R, IGFBP7, IL12A, IL12B, ILF2, IQGAP1, ISLR, ISYNA1, ITSN1, KANSL1L, KATNIP, KCNJ4, KCNK12,
KCTD13, KDM6A, KLHDC3, KMO, L1CAM, L3MBTL1, LAMA4, LAMP3, LAP3, LBP, LCMT1, LDHB, LMF1, LRRC41, LSM14A, LUC7L, MAP3K11, MAPK8IP3, MAPK9, MAPRE3, MAST3, MAVS, MBD4, MBOAT7, MBTD1,
MC4R, MDM4, MEA1, MED14, MEN1, MEST, METRN, MFN1, MFSD12, MGRN1, MIF, MINDY2, MMP11, MMP13, MMP15, MMP2, MMS19, MN1, MPG, MRGBP, MRPS12, MSRB1, MTFR1, MTO1, MTOR,
MUC16, MYBL2, MYH4, MYH7B, MYO10, NABP1, NCAPD2, NCKIPSD, NCOA3, NDNF, NF1, NIT1, NKX2-1, NKX3-2, NMT1, NOX4, NPHP4, NPRL3, NR2F6, NRXN3, NT5DC2, NTRK1, NUAK1, NUPR1, NVL,
OPLAH, ORC3, OSBPL10, OXA1L, PABPC1, PABPC3, PAFAH1B1, PALM, PANK2, PAPSS2, PATJ, PAX1, PBX3, PCBP2, PCLAF, PCNA, PCOLCE, PDCD6, PDE10A, PDGFRL, PEG10, PGAM1, PGAM4, PGAP6, PHF20L1,
PHKA1, PHTF2, PIEZO2, PITPNM1, PKD2, PLA2G4A, PLEKHA5, PLEKHG3, PLEKHM1, PLXNA3, PLXNB1, PMM2, POLR2I, POM121L2, PPFIBP1, PPIE, PPP2R3C, PPP2R5E, PPP4R3A, PPT2, PRCC, PRKACA, PRKCG, PRKX, PRKY,
PRR14L, PRSS12, PRSS16, PRSS53, PRSS8, PRUNE2, PSMB4, PSMF1, PTK7, PTPN1, PTPRCAP, PTPRO, PUF60, PWP1, RAB15, RAB27B, RAB3D, RAB40C, RABEP1, RANBP17, RASSF9, RBM5, RGCC, RGS1, RHBDF1,
RHOBTB3, RHOT2, RIMBP2, RIMS1, RNF19A, RNF32, RNF40, ROGDI, ROR2, RORC, RPL22, RRAGA, RRBP1, SCGB2A1, SCGB2A2, SCN3B, SCUBE2, SDC1, SDS, SEC24D, SEC63, SENP5, SGK1, SGSM2, SHANK2,
SHB, SIGLEC6, SIPA1, SLC12A8, SLC15A3, SLC25A28, SLC2A6, SLC34A2, SLC35E1, SLC35F2, SLC38A1, SLC52A1, SLC52A2, SLC7A7, SMARCA5, SMCO4, SMUG1, SMYD3, SNED1, SNRNP25, SNX13, SNX27, SOX4, SPATA6L, SPRED2,
SPSB1, SPSB3, SPTSSA, SQSTM1, SRD5A1, SRD5A3, SRPK2, ST14, ST6GALNAC5, STAT2, STK16, STUB1, STX4, STYXL1, SUGP1, SUSD4, SZT2, TANC2, TARDBP, TBCB, TCP11L1, TEDC2, TELO2, TENT4A, TERF2IP,
THBS3, TIE1, TJP3, TLK2, TMC6, TMEM259, TMPRSS3, TNNI3, TNNT1, TOGARAM1, TOP2A, TREM2, TRIB1, TRIM3, TRIP11, TSC2, TSC22D3, TSGA10, TSR3, TSSK2, TTC23, TTC3, TTC39A, TUBB6, TUBG1,
TULP3, TULP4, TUSC3, TWIST1, TYMS, UBE2I, UBE2Q1, UCP2, UFC1, UGDH, USP2, USP21, UXS1, VGLL3, VPS28, VPS35L, VTI1B, WARS2, WASHC5, WASL, WDR19, WDR26, WDR62, WFDC2, WIPI1,
WIZ, WNK1, WT1, YES1, YIPF3, YWHAH, ZBBX, ZBTB17, ZC3H3, ZNF174, ZNF395, ZNF623, ZNF692, ZNF7, ZNRD2

Gene list: PMC8136131-12950 2021 284 MOESM1 ESM.xls-vs IPF-Esomeprazole-DN
Study: PMC8136131
